Organism: Rattus norvegicus
Source: Rat Genome Database disease ontology annotations
Evidence codes: ISO sequence orthology

Genes annotated directly (7):
- Camk2a (calcium/calmodulin-dependent protein kinase II alpha): ISO from ClinVar
- Col11a2 (collagen type XI alpha 2 chain): ISO from ClinVar PMID:25741868
- Fam20c (FAM20C, golgi associated secretory pathway kinase): ISO from ClinVar PMID:25741868
- Kcnk9 (potassium two pore domain channel subfamily K member 9): ISO from ClinVar
- Magel2 (MAGE family member L2): ISO from ClinVar PMID:25473036
- Ryr1 (ryanodine receptor 1): ISO from ClinVar PMID:23919265
- Sox5 (SRY-box transcription factor 5): ISO from ClinVar PMID:25741868

Disease: Glossoptosis
Posterior displacement of the TONGUE toward the PHARYNX. It is often a feature in syndromes such as in PIERRE ROBIN SYNDROME and DOWN SYNDROME and associated with AIRWAY OBSTRUCTION during sleep (OBSTRUCTIVE SLEEP APNEAS).
Identifier: DOID:9002997
Synonyms: Glossoptoses
Parent terms: is a tongue disease
